microRNA set: negative regulation of interleukin-8 production (GO:0032717)
Species: Homo sapiens
Database: miEAA, GO Annotations indirect mature

microRNAs (288):
hsa-miR-371b-5p, hsa-miR-6843-3p, hsa-miR-4478, hsa-miR-6823-5p, hsa-miR-92a-2-5p, hsa-miR-939-3p, hsa-miR-3936, hsa-miR-939-5p, hsa-miR-10b-5p, hsa-miR-1245a, hsa-miR-455-3p, hsa-miR-767-5p, hsa-miR-7110-5p, hsa-miR-5189-5p, hsa-miR-658, hsa-miR-197-5p, hsa-miR-6892-5p, hsa-miR-5197-3p, hsa-miR-4475, hsa-miR-6134, hsa-miR-152-3p, hsa-miR-4282, hsa-miR-4633-3p, hsa-miR-764, hsa-miR-519c-3p,
hsa-miR-8061, hsa-miR-145-5p, hsa-miR-194-5p, hsa-miR-375-3p, hsa-miR-519a-3p, hsa-miR-6804-5p, hsa-miR-3185, hsa-miR-500a-3p, hsa-miR-1229-5p, hsa-miR-548u, hsa-miR-4685-5p, hsa-miR-32-5p, hsa-miR-1470, hsa-miR-7162-3p, hsa-miR-7109-5p, hsa-miR-197-3p, hsa-miR-6129, hsa-miR-6772-5p, hsa-miR-4284, hsa-miR-6875-3p, hsa-miR-98-5p, hsa-miR-6516-5p, hsa-miR-5584-3p, hsa-miR-29a-5p, hsa-miR-218-5p,
hsa-miR-328-5p, hsa-miR-4320, hsa-miR-4772-3p, hsa-miR-3132, hsa-miR-25-3p, hsa-miR-1236-5p, hsa-miR-4671-5p, hsa-miR-486-3p, hsa-miR-574-5p, hsa-miR-4733-5p, hsa-miR-4493, hsa-miR-670-5p, hsa-miR-500a-5p, hsa-miR-3190-5p, hsa-miR-6514-3p, hsa-miR-4451, hsa-miR-95-5p, hsa-miR-638, hsa-miR-3140-3p, hsa-miR-3613-3p, hsa-miR-4739, hsa-miR-135b-5p, hsa-miR-6807-3p, hsa-miR-8077, hsa-miR-4667-3p,
hsa-miR-214-5p, hsa-miR-128-3p, hsa-miR-4290, hsa-miR-765, hsa-miR-6795-5p, hsa-miR-7850-5p, hsa-miR-6771-3p, hsa-miR-3134, hsa-miR-3124-3p, hsa-miR-508-5p, hsa-miR-335-5p, hsa-miR-6874-5p, hsa-miR-330-3p, hsa-miR-4469, hsa-miR-412-3p, hsa-miR-4756-5p, hsa-miR-6887-3p, hsa-miR-4510, hsa-miR-6512-3p, hsa-miR-1229-3p, hsa-miR-501-5p, hsa-miR-106a-5p, hsa-miR-1285-3p, hsa-miR-5586-3p, hsa-miR-6842-5p,
hsa-miR-4286, hsa-miR-4714-5p, hsa-miR-6847-3p, hsa-miR-3665, hsa-miR-124-3p, hsa-miR-579-3p, hsa-miR-133a-3p, hsa-miR-205-5p, hsa-miR-3667-3p, hsa-miR-154-5p, hsa-miR-1343-5p, hsa-miR-6811-3p, hsa-miR-6079, hsa-miR-6867-5p, hsa-miR-30b-5p, hsa-miR-107, hsa-miR-4793-3p, hsa-miR-1321, hsa-let-7c-5p, hsa-miR-18a-3p, hsa-miR-6837-3p, hsa-miR-4537, hsa-miR-5708, hsa-miR-3175, hsa-miR-4662b,
hsa-miR-4457, hsa-miR-6732-5p, hsa-miR-433-3p, hsa-miR-183-5p, hsa-miR-6849-3p, hsa-miR-4640-3p, hsa-miR-6887-5p, hsa-miR-7703, hsa-miR-4755-3p, hsa-miR-6851-5p, hsa-miR-664b-3p, hsa-miR-6754-3p, hsa-miR-16-5p, hsa-miR-6880-5p, hsa-miR-6130, hsa-miR-759, hsa-miR-661, hsa-miR-130a-3p, hsa-miR-4516, hsa-miR-519b-3p, hsa-miR-6831-5p, hsa-miR-3927-3p, hsa-miR-92b-3p, hsa-miR-6760-5p, hsa-miR-7106-5p,
hsa-miR-4647, hsa-miR-181a-5p, hsa-miR-4698, hsa-miR-640, hsa-miR-214-3p, hsa-miR-3929, hsa-miR-6825-5p, hsa-miR-548g-3p, hsa-miR-19b-3p, hsa-miR-7160-5p, hsa-miR-6800-3p, hsa-miR-7113-5p, hsa-miR-148a-5p, hsa-miR-383-3p, hsa-miR-1246, hsa-miR-34a-5p, hsa-miR-3202, hsa-miR-6747-5p, hsa-miR-548s, hsa-miR-6848-3p, hsa-miR-3611, hsa-miR-1-3p, hsa-miR-339-5p, hsa-miR-103a-3p, hsa-miR-125a-3p,
hsa-miR-663a, hsa-miR-6790-3p, hsa-miR-96-3p, hsa-miR-15a-5p, hsa-miR-548av-3p, hsa-miR-3160-3p, hsa-miR-23c, hsa-miR-3187-5p, hsa-miR-221-3p, hsa-miR-6763-5p, hsa-miR-1306-5p, hsa-miR-29a-3p, hsa-miR-3150a-3p, hsa-miR-4533, hsa-miR-6513-3p, hsa-miR-125b-5p, hsa-miR-3606-3p, hsa-miR-342-3p, hsa-miR-30a-5p, hsa-miR-3663-5p, hsa-miR-568, hsa-miR-4778-3p, hsa-miR-877-5p, hsa-miR-6837-5p, hsa-miR-513a-3p,
hsa-miR-7161-3p, hsa-miR-548j-3p, hsa-miR-26b-5p, hsa-miR-4281, hsa-miR-3920, hsa-miR-135a-5p, hsa-miR-24-3p, hsa-miR-6131, hsa-miR-6500-5p, hsa-miR-6720-5p, hsa-miR-363-3p, hsa-miR-525-3p, hsa-miR-6859-3p, hsa-miR-4779, hsa-miR-4434, hsa-miR-6133, hsa-miR-4426, hsa-miR-7846-3p, hsa-miR-4663, hsa-miR-92a-3p, hsa-miR-19a-3p, hsa-miR-642a-5p, hsa-miR-2681-5p, hsa-miR-3115, hsa-miR-223-5p,
hsa-miR-7-5p, hsa-miR-4799-5p, hsa-miR-186-5p, hsa-miR-6721-5p, hsa-miR-8079, hsa-miR-6734-3p, hsa-miR-196a-5p, hsa-miR-137-3p, hsa-miR-367-3p, hsa-miR-378a-5p, hsa-miR-3913-3p, hsa-miR-206, hsa-miR-6885-5p, hsa-miR-7854-3p, hsa-miR-7161-5p, hsa-miR-6127, hsa-miR-657, hsa-miR-29b-3p, hsa-miR-766-3p, hsa-miR-4765, hsa-miR-491-5p, hsa-miR-6499-3p, hsa-miR-6126, hsa-miR-587, hsa-miR-8063,
hsa-miR-624-3p, hsa-miR-3934-5p, hsa-miR-513b-5p, hsa-miR-612, hsa-miR-6892-3p, hsa-miR-23a-3p, hsa-miR-6878-5p, hsa-miR-3619-3p, hsa-miR-3934-3p, hsa-miR-23b-3p, hsa-miR-503-3p, hsa-miR-4760-5p, hsa-miR-3926, hsa-miR-6821-3p, hsa-miR-6860, hsa-miR-130a-5p, hsa-miR-5197-5p, hsa-miR-513c-3p, hsa-miR-3675-3p, hsa-miR-6752-3p, hsa-miR-373-5p, hsa-miR-6752-5p, hsa-miR-7977, hsa-miR-2276-5p, hsa-miR-6868-3p,
hsa-miR-3689d, hsa-miR-217-5p, hsa-miR-3065-3p, hsa-miR-616-5p, hsa-miR-29c-3p, hsa-miR-4684-5p, hsa-miR-5696, hsa-miR-1292-3p, hsa-miR-605-3p, hsa-miR-7153-3p, hsa-miR-125b-2-3p, hsa-miR-4666b, hsa-miR-5703
